hsa-miR-1307
Homo sapiens, Enrichr library TargetScan microRNA 2017

Set type: predicted targets of a microRNA
Resource: http://www.targetscan.org/

Genes (974):
ABCA2, ABCB5, ABHD11, ABHD2, ABI2, ABLIM2, ACOXL, ACSL6, ADAMTS14, ADAMTS17, ADAMTS2, ADGRA1, AGAP1, AGAP3, AGFG2, AGPAT3, AGPAT4, AKAP12, AKAP7, AKR1D1, AKT1S1, ALCAM, ANKH, ANKRD11, ANKRD12,
ANKRD33B, ANKRD45, ANTXR1, AP1B1, AP2A2, AP2B1, AP5S1, APOBEC3A, APOF, APOL1, APOOL, ARFGAP1, ARHGAP19, ARHGAP45, ARHGEF39, ARK2C, ARL11, ARL17A, ARNT2, ARSA, ATCAY, ATG14, ATP2B3, ATP5PB, ATP8B1,
ATXN1L, AUTS2, B3GNT6, BAG1, BAIAP3, BCDIN3D, BCL2, BCL2L11, BEND2, BHMT2, BLOC1S6, BLTP3A, BMPR2, BNIPL, BOK, BOLL, BRD3, BRF1, BRIP1, BTBD7, BTN3A2, C11orf86, C11orf87, C12orf43, C15orf40,
C17orf107, C17orf75, C1orf159, C2CD4A, C2orf68, C3orf18, C3orf62, C3orf70, C6orf132, C8orf44-SGK3, C9orf78, CABP1, CABP4, CACNA1B, CACNA1C, CACNB1, CADPS, CALML4, CAMK2B, CARF, CARM1, CASP6, CASTOR3P, CATSPER3, CAVIN4,
CBARP, CBFA2T2, CBX5, CBY2, CC2D2A, CCBE1, CCDC125, CCDC142, CCDC170, CCDC32, CCDC9B, CCL5, CCPG1, CCR1, CCR6, CD109, CD28, CD2BP2, CD5, CD84, CD96, CDC42BPA, CDCP1, CDH23, CDIN1,
CDIP1, CDKN2A, CDS2, CEACAM5, CELF5, CENPBD1P, CENPN, CEP19, CEP72, CERS1, CFAP410, CFAP97, CFLAR, CHFR, CHRAC1, CHRNA4, CHRNA5, CHST10, CHST6, CIAO1, CIC, CLASP1, CLEC16A, CLN8, CLSPN,
CLYBL, CNNM2, CNNM3, COG5, COL5A1, COMMD9, CPM, CPT1A, CREB1, CREB3L3, CRK, CRMP1, CSAD, CSNK1G1, CTC1, CTDSPL, CTNNA1, CTSB, CUX1, CXCR2, CXCR5, CXorf38, CYP20A1, CYP8B1, CYREN,
CYTH1, D2HGDH, DAB2IP, DAGLB, DAPK3, DCAF10, DCAF11, DCUN1D2, DDX19A, DEF8, DENND5B, DESI1, DFFA, DGKD, DGKE, DIP2A, DIS3, DIS3L, DMBX1, DNAAF10, DNAJC10, DNAJC21, DNAJC22, DNAL1, DNMBP,
DOP1B, DPF1, DPP9, DPY19L4, DPYSL3, DRAXIN, DSC1, DSG2, DSG3, DSTYK, DTX3, DUSP19, EDARADD, EEF2K, EFNA2, EID2B, EIF2S1, ELAPOR1, ELAVL3, ELF4, ELFN2, ELMOD1, ELOC, EMP2, ENDOV,
ENGASE, ENPP5, ENTPD4, EPHX3, EPN3, ERAP2, ERC1, ERCC4, EYA2, F2R, F2RL1, F2RL3, FAM153B, FAM161A, FAM163A, FAM216B, FAM241B, FANCC, FARP1, FBLIM1, FBXL16, FBXL18, FBXL20, FBXO10, FBXO6,
FFAR4, FGD4, FGD6, FGFR1, FGFR2, FKBP14, FKBP9, FLG2, FLT1, FLT4, FMN1, FNBP1, FOXC1, FOXK1, FOXO3, FOXQ1, FOXRED2, FRS3, FUT6, FXN, FYRD1, FZD5, GALM, GALNT4, GATA5,
GATAD1, GATAD2B, GATC, GBP4, GBP6, GCLM, GDPD1, GFI1, GGA1, GGCX, GGPS1, GID4, GIMAP1, GINS1, GJC1, GK5, GLTP, GMDS, GNAO1, GNB4, GNE, GNG4, GNG7, GNL3L, GNPTAB,
GNPTG, GOLGA3, GOLGA6A, GOLGA6B, GOLGA6C, GOLGA6D, GOLGA8A, GOLGA8B, GOSR1, GPAT4, GPER1, GPR132, GPR155, GPR162, GPR55, GPR68, GPSM1, GREB1, GRID2IP, GRIK3, GRIP2, GRIPAP1, GRK3, GSTM3, GTF2H2C,
GTF2H5, GUCA1B, GUCY2C, H2AX, H6PD, HACD3, HAGHL, HAND1, HAUS5, HDAC7, HDLBP, HEG1, HES2, HES4, HIC2, HILPDA, HINFP, HINT3, HM13, HOOK3, HOXC11, HPSE, HRK, HSH2D, HSPA5,
IAPP, IER2, IFFO2, IFITM10, IFNAR1, IFT22, IGF1R, IGF2BP1, IGSF9B, IKBIP, IL10RA, IL10RB, IL17C, IL17RA, IL18, IL20RB, IL2RB, IL6R, INAFM1, INCA1, INPP5A, INTS1, INTS15, INTS7, IPPK,
IRAK2, IRF1, IRF8, ISG20L2, ISM1, ITGA2, ITGA3, ITGB2, ITIH5, ITPKB, JCAD, JHY, KANK4, KAZN, KBTBD11, KBTBD6, KCMF1, KCNA7, KCNH1, KCNH6, KCNJ12, KCNRG, KCNT1, KDM6B, KDM8,
KIAA0930, KIAA1614, KIF24, KLHDC7B, KLHL12, KLHL3, KLHL42, KLHL6, KNG1, KRABD2, KREMEN1, KSR2, KYNU, L1TD1, LAX1, LBH, LBX1, LCOR, LDB3, LDLR, LGALS2, LHX5, LIMD1, LIMS1, LINC01565,
LINC02902, LINC03042, LMCD1, LMLN, LOXL1, LPP, LRATD2, LRCH4, LRP2BP, LRPAP1, LRRC14, LRRC2, LRRC27, LRRC32, LRRC4, LRRC57, LRRC58, LRRC8B, LSAMP, LTO1, LYPLAL1, LYRM2, LYRM7, MAF, MAGT1,
MAML3, MAN1A1, MANBA, MANEAL, MAP3K14, MAPDA, MAPK4, MAPK8IP3, MAPKBP1, MARVELD1, MARVELD3, MAVS, MBD1, MBD3, MCAM, MCM3, MCTS1, MCUR1, MDFIC, MDM4, MEAK7, MECP2, MED13, MEGF9, MELTF,
METTL16, METTL21A, METTL8, MFAP5, MFSD11, MGAT4A, MIGA1, MINDY2, MMACHC, MMP28, MR1, MREG, MRI1, MRM2, MRPL15, MRPL54, MRPL57, MS4A2, MSH3, MSRB3, MTAP, MTFMT, MTG2, MTMR9, MTPAP,
MTR, MTRNR2L8, MUC6, MVB12B, MVD, MXD4, MYCL, MYH7, MYO1C, MYO6, MYOZ3, MYPOP, NAA16, NAA60, NADSYN1, NAGPA, NAIF1, NANOS1, NAPA, NBPF1, NBPF11, NBPF14, NBPF15, NBPF9, NCF1,
NDOR1, NDUFA11, NECAB3, NFYB, NFYC, NKIRAS2, NKX6-3, NLE1, NLRP12, NME6, NMNAT1, NMT2, NMUR1, NOL12, NPTXR, NR2F1, NRBP2, NRGN, NSD2, NSG2, NSL1, NT5C2, NTN1, NTN5, NUDT15,
NUP58, NUP62, NUTM2G, NWD1, NXPE3, OGDH, OGFOD1, OGFOD3, OPA3, OPTN, OR2C3, ORAI2, ORC6, OTUD6A, OXNAD1, P2RY8, P3H4, P4HB, PAIP2B, PALM2AKAP2, PAN2, PANK1, PANX2, PAQR6, PARM1,
PARVA, PAX2, PCBP3, PCDH11X, PCDH11Y, PCDHB9, PCGF3, PCLAF, PDCD7, PDE4C, PDIA3, PDIA4, PDPR, PDX1, PDXK, PEAK1, PER2, PHACTR4, PHAX, PHF20, PHKB, PIGM, PIGX, PIK3C2A, PIP4K2B,
PIP5K1C, PIPOX, PITX1, PIWIL2, PKNOX1, PKNOX2, PLA2G15, PLAC4, PLEKHA5, PLEKHB1, PLEKHG4B, PLEKHG5, PLEKHM3, PLIN4, PLPP5, PLXNA2, PNMA8A, PNMA8B, PNPT1, POC1B-GALNT4, PODNL1, PODXL, POFUT1, POGLUT3, POLH,
POMT1, POPDC1, PPFIA2, PPFIA3, PPIL6, PPM1F, PPP1R3B, PPP2R1B, PPP3CB, PRELP, PREPL, PRKCZ, PRKN, PRKRIP1, PRKX, PRM2, PRPF4, PRR11, PRR18, PRR23A, PRRT3, PSMB2, PSMD1, PTAFR, PTGDR2,
PTK6, PTPA, PTPN1, PTPN14, PTPN2, PTPRA, PXMP4, PYGB, QRSL1, RAB27A, RAB35, RAB3B, RAB3D, RAC1, RAD23B, RAD50, RAD9A, RAF1, RAP1GAP, RASSF2, RASSF6, RASSF8, RAX2, RBFOX3, RBM19,
RBM8A, RBSN, RCAN1, RCC1L, REX1BD, RHBDL2, RHOBTB3, RIMS4, RND2, RNF114, RNF121, RNF14, RNF141, RNF157, RNF166, RNF185, RNF213, RNF216, RNF222, RNF24, ROBO2, ROR2, RP9, RPA2, RPL27A,
RPL36A, RPS6KA2, RPS6KA6, RPTN, RPTOR, RRBP1, RRM2B, RRP7A, RSPH1, RTL10, RUBCN, RUFY3, SACK1A, SALL3, SAMD13, SAMD8, SBK1, SCAF11, SCAI, SCAMP1, SCGB3A1, SCN5A, SCRIB, SEC22A, SEC22C,
SEC61A2, SEMA3E, SENP5, SERINC5, SERPINF2, SFN, SFTPB, SGK3, SGO1, SH3RF3, SIGLEC11, SIN3B, SKA1, SLC12A5, SLC13A5, SLC15A2, SLC23A1, SLC25A24, SLC25A29, SLC27A1, SLC29A4, SLC35E1, SLC35E2B, SLC35E3, SLC35H1,
SLC38A1, SLC39A3, SLC44A4, SLC60A2, SLC7A4, SLC7A6, SLC8B1, SLCO3A1, SMAD5, SMAD9, SMCR8, SMG1, SMIM20, SMIM7, SMYD4, SNAP29, SNAPC1, SNPH, SNX20, SNX22, SOCS4, SOX1, SOX2, SOX8, SOX9,
SP6, SPAG16, SPIRE2, SPN, SPPL2B, SPRN, SPRYD7, SPTLC1, SRC, SRCIN1, SRGAP3, SRSF8, SS18L1, SSH1, SSNA1, ST3GAL1, ST3GAL2, ST3GAL4, ST6GALNAC4, STAC2, STAG3, STAT5A, STAU1, STK40, STRIP2,
STX16, STX3, SULT2A1, SURF4, SUSD6, SWSAP1, SYNRG, TAB1, TAF1A, TAF8, TAGLN3, TBC1D14, TBC1D15, TBC1D22A, TBC1D24, TCAIM, TCERG1L, TCF7, TENM1, TEP1, TERT, TGOLN2, THOC2, TIGAR, TIMM13,
TIMM22, TIPE1, TLCD2, TLK2, TLL2, TLR7, TLX2, TLX3, TM2D2, TMEM115, TMEM151B, TMEM158, TMEM161A, TMEM17, TMEM179, TMEM192, TMEM203, TMEM207, TMEM217, TMEM45B, TMEM80, TMIGD2, TMOD2, TMPRSS11B, TNFAIP1,
TNFRSF1B, TNFRSF8, TNFRSF9, TNFSF14, TNIP1, TNPO2, TNRC6B, TONSL, TOR1AIP1, TOR1B, TP53AIP1, TP73, TPPP, TRAF7, TRAPPC13, TRARG1, TREM1, TRIM14, TRIM52, TRIM58, TRIP13, TRL-AAG2-3, TRMT10B, TRMT9B, TSNAX,
TSPAN11, TSPAN14, TSPEAR, TTC14, TUBD1, UBE2J2, UBE2O, UBIAD1, UBOX5, UBXN2A, UGGT1, UNC93B1, UNKL, UPF1, UQCC3, USP22, USP35, USP49, USP54, UTP14C, UTP25, VDR, VKORC1L1, VPREB1, VPS26B,
VPS37C, VPS4B, VPS53, VSIG1, VSIR, VSTM4, VWA1, WASF2, WBP2, WDR17, WDR91, WIPI2, WSCD1, WWC1, XAF1, XIAP, XRN1, YIPF5, ZBED1, ZBED10P, ZBP1, ZBTB32, ZBTB40, ZBTB43, ZBTB8A,
ZDHHC1, ZDHHC20, ZFC3H1, ZFP30, ZFP41, ZFR2, ZFTA, ZFTRAF1, ZGLP1, ZMAT3, ZNF114, ZNF135, ZNF234, ZNF25, ZNF264, ZNF277, ZNF324, ZNF333, ZNF385A, ZNF417, ZNF430, ZNF44, ZNF492, ZNF514, ZNF526,
ZNF552, ZNF554, ZNF557, ZNF561, ZNF562, ZNF578, ZNF587, ZNF626, ZNF652, ZNF655, ZNF662, ZNF669, ZNF682, ZNF696, ZNF708, ZNF710, ZNF714, ZNF737, ZNF773, ZNF829, ZNF837, ZNF841, ZNF91, ZXDC
